# circadian sleep/wake cycle (GO:0042745)

Organism: Rattus norvegicus
Source: miEAA, GO Annotations indirect mature

microRNAs (1):
- rno-let-7d-5p
